Organism: Homo sapiens
Source: Harmonizome
curated annotations of genes with molecular functions

## lactate:proton symporter activity
Genes: SLC16A1, SLC16A3

## saccharopine dehydrogenase activity
Catalysis of the cleavage of N6-(L-1,3-dicarboxypropyl)-L-lysine to release an amino acid (lysine or glutamate), with the concomitant reduction of an electron acceptor. (Gene Ontology, GO_0004753)
Genes: AASS

## superoxide dismutase copper chaperone activity
A copper chaperone activity that specifically delivers copper to the Cu-Zn superoxide dismutase, to activate superoxide dismutase activity. (Gene Ontology, GO_0016532)
Genes: ATP7A, CCS, PARK7

## oleate transmembrane transporter activity
Genes: CD36, MFSD2A

## Krueppel-associated box domain binding
Interacting selectively and non-covalently with a Krueppel-associated box (KRAB) domain of a protein. The approximately 75 amino acid KRAB domain is enriched in charged amino acids, and is found in the N-terminal regions of many zinc finger-containing transcription factors. (Gene Ontology, GO_0035851)
Genes: TRIM28

## phosphoglycolate phosphatase activity
Catalysis of the reaction: 2-phosphoglycolate + H(2)O = glycolate + phosphate. (Gene Ontology, GO_0008967)
Genes: APTX, PGPEP1

## G protein-coupled UDP receptor activity
Combining with a nucleotide and transmitting the signal to a heterotrimeric G-protein complex to initiate a change in cell activity, activated by UDP. (Gene Ontology, GO_0045029)
Genes: P2RY14, P2RY6

## purine ribonucleotide binding
Interacting selectively and non-covalently with a purine ribonucleotide, any compound consisting of a purine ribonucleoside that is esterified with (ortho)phosphate or an oligophosphate at any hydroxyl group on the ribose moiety. (Gene Ontology, GO_0032555)
Genes: IFIH1, RRAGB, UCP1

## snRNA methyltransferase activity
Genes: METTL16

## proline dehydrogenase activity
Catalysis of the reaction: L-proline + acceptor = (S)-1-pyrroline-5-carboxylate + reduced acceptor. (Gene Ontology, GO_0004657)
Genes: PRODH

## sphingomyelin phosphodiesterase activator activity
Increases the activity of the enzyme sphingomyelin phosphodiesterase. (Gene Ontology, GO_0016230)
Genes: STX4

## NADP phosphatase activity
Genes: NOCT

## thymidylate 5'-phosphatase activity
Genes: NT5E

## sarcosine dehydrogenase activity
Catalysis of the reaction: sarcosine + H2O + electron-transfer flavoprotein = glycine + formaldehyde + reduced electron-transfer flavoprotein. (Gene Ontology, GO_0008480)
Genes: SARDH

## A1 adenosine receptor binding
Interacting selectively and non-covalently with an A1 adenosine receptor. (Gene Ontology, GO_0031686)
Genes: P2RY1, P2RY2

## sugar transmembrane transporter activity
Catalysis of the transfer of a sugar from one side of the membrane to the other. A sugar is any member of a class of sweet, water-soluble, crystallizable carbohydrates, which are the monosaccharides and smaller oligosaccharides. (Gene Ontology, GO_0051119)
Genes: SLC2A11, SLC2A7, SLC45A3, SLC50A1

## high-density lipoprotein particle binding
Interacting selectively and non-covalently with high-density lipoprotein particle, a lipoprotein particle with a high density (typically 1.063-1.21 g/ml) and a diameter of 5-10 nm that contains APOAs and may contain APOCs and APOE. (Gene Ontology, GO_0008035)
Genes: APOA2, APOL2, APOL5, HSPD1, PLTP, TREM2

## acetyltransferase activator activity
Increases the activity of an aceyltransferase, an enzyme which catalyzes the transfer of an acetyl group to an acceptor molecule. (Gene Ontology, GO_0010698)
Genes: BCAS3, BRPF1, CDK1, KAT5, NUPR1, PDCD5

## uracil transmembrane transporter activity
Genes: SLC29A1, SLC29A2, SLC29A3

## lead ion transmembrane transporter activity
Catalysis of the transfer of lead (Pb) ions from one side of a membrane to the other. (Gene Ontology, GO_0015094)
Genes: SLC11A2

## DNA strand exchange activity
Catalysis of the identification and base-pairing of homologous sequences between single-stranded DNA and double-stranded DNA. (Gene Ontology, GO_0000150)
Genes: DMC1, RAD51

## steroid delta-isomerase activity
Catalysis of the reaction: a 3-oxo-delta(5)-steroid = a 3-oxo-delta(4)-steroid. (Gene Ontology, GO_0004769)
Genes: GLB1, GSTA1, HSD3B1, HSD3B2

## farnesyltranstransferase activity
Catalysis of the reaction: 2-trans,6-trans-farnesyl diphosphate + isopentenyl diphosphate = diphosphate + geranylgeranyl diphosphate. (Gene Ontology, GO_0004311)
Genes: COX10, FDFT1, GGPS1

## inorganic diphosphate phosphatase activity
Catalysis of the reaction: diphosphate + H(2)O = H(+) + 2 phosphate. (Gene Ontology, GO_0004427)
Genes: LHPP, PPA1, PPA2

## sphingolipid activator protein activity
Any of a group of peptide cofactors of enzymes for the lysosomal degradation of sphingolipids. They stimulate various enzymes, including glucosylceramidase, galactosylceramidase, cerebroside-sulfatase, alpha-galactosidase, beta-galactosidase, and sphingomyelin phosphodiesterase. (Gene Ontology, GO_0030290)
Genes: GM2A

## acid-sensing ion channel activity
Catalysis of the transmembrane transfer of a sodium ion by a neuronal, voltage-insensitive channel that opens when a an extracellular proton has been bound by the channel complex. (Gene Ontology, GO_0044736)
Genes: ASIC1, ASIC3

## acetylesterase activity
Catalysis of the reaction: an acetic ester + H2O = an alcohol + acetate. (Gene Ontology, GO_0008126)
Genes: ABHD1, ABHD2, ABHD3, SIAE

## histone glutaryltransferase activity
Genes: KAT2A

## serine racemase activity
Catalysis of the synthesis of free D-serine from L-serine. (Gene Ontology, GO_0030378)
Genes: SRR

## histone H2AX kinase activity
Genes: BAZ1B


Collection: GO Molecular Function Annotations 2023
